exocrine pancreatic insufficiency
Homo sapiens, Rat Genome Database disease ontology annotations

A pancreas disease that is characterized by the inability of the exocrine pancreas to produce and secrete an adequate amount of digestive enzymes into the small intestine.

Identifier: DOID:13316
Synonyms: EPI; exocrine pancreatic insufficiencies; pancreatic insufficiencies; pancreatic insufficiency
Parent terms: is a pancreas disease
Child terms with annotated genes: Shwachman-Diamond syndrome (7); Johanson-Blizzard syndrome (1); Combined Exocrine Pancreatic Insufficiency (1); Exocrine Pancreatic Insufficiency, Dyserythropoietic Anemia, and Calvarial Hyperostosis (1); Shwachman-Diamond Syndrome 2 (1)
Evidence codes: EXP inferred from experiment; IAGP association of genotype and phenotype; IGI genetic interaction; ISO sequence orthology

Genes annotated directly (17):
- AIRE (autoimmune regulator): IAGP from ClinVar PMID:25741868
- BPTF (bromodomain PHD finger transcription factor): IAGP from ClinVar PMID:28942966
- CDC45 (cell division cycle 45): IAGP from ClinVar PMID:28492532
- CELA3B (chymotrypsin like elastase 3B): EXP from CTD PMID:14687815
- CFTR (CF transmembrane conductance regulator): IAGP from ClinVar PMID:10077727; IAGP PMID:9254853; IGI PMID:28756021; 1 more | onset, IAGP PMID:8535440
- CTLA4 (cytotoxic T-lymphocyte associated protein 4): IAGP from ClinVar PMID:27908448
- EFL1 (elongation factor like GTPase 1): IAGP from ClinVar PMID:25741868
- EP300 (EP300 lysine acetyltransferase): IAGP from ClinVar PMID:25741868
- LRBA (LPS responsive beige-like anchor protein): IAGP from ClinVar PMID:25741868
- MTOR (mechanistic target of rapamycin kinase): EXP from CTD PMID:29384525
- NEUROG3 (neurogenin 3): IAGP from ClinVar PMID:25741868
- SBDS (SBDS ribosome maturation factor): IAGP from ClinVar PMID:12496757
- SI (sucrase-isomaltase): ISO PMID:3114740
- SLC12A2 (solute carrier family 12 member 2): IAGP from ClinVar
- SLC6A14 (solute carrier family 6 member 14): IGI PMID:28756021
- SLC9A3 (solute carrier family 9 member A3): IGI PMID:29635781
- TMEM70 (transmembrane protein 70): IAGP from ClinVar PMID:25741868

Further genes annotated to more specific terms (7):
- WAC (WW domain containing adaptor with coiled-coil)
- DNAJC21 (DnaJ heat shock protein family (Hsp40) member C21)
- SRP54 (signal recognition particle 54)
- SERPINI2 (serpin family I member 2)
- UBR1 (ubiquitin protein ligase E3 component n-recognin 1)
- SRP19 (signal recognition particle 19)
- COX4I2 (cytochrome c oxidase subunit 4I2)
